Organism: Drosophila melanogaster
Source: FlyEnrichr library GO Molecular Function 2018
Set type: genes annotated to a Gene Ontology molecular function

Genes (15):
Bmcp Dic3 Dic2 Prestin Dic4 Dic1 Esp CG7912 CG6125 CG5404 CG5002 CG16736 CG9717 CG6928 CG9702

Gene set: sulfate transmembrane transporter activity (GO:0015116)
